# TG(22:0/18:2(9Z,12Z)/18:3(6Z,9Z,12Z))

Organism: Homo sapiens
Source: Harmonizome dataset HMDB Metabolites of Enzymes
Set type: metabolite
Association: protein-metabolite associations by manual literature curation
Measurement: association by literature curation

Genes (34):
APOA1, APOA4, APOA5, APOB, APOC3, APOE, CD36, CEL, CES1, CETP, CPT1A, CPT1B, CPT2, DGAT1, DGAT2, LIPA, LIPC, LIPE, LIPF, LIPG, LPL, MGLL, MOGAT1, MOGAT2, MOGAT3,
MTTP, P4HB, PLB1, PNLIP, PNLIPRP1, PNLIPRP2, PNPLA3, PNPLA4, SLC27A1

Link: http://www.hmdb.ca/metabolites/HMDB46642
